# Abnormal Myeloid Leukocyte Morphology MP:0008250

Organism: Mus musculus
Source: Enrichr library MGI Mammalian Phenotype Level 4 2024
Set type: genes associated with a phenotype
Resource: http://www.informatics.jax.org/

Genes (11):
- Ar (androgen receptor)
- Ccne1 (cyclin E1)
- Cebpa (CCAAT/enhancer binding protein alpha)
- Csf1 (colony stimulating factor 1 (macrophage))
- Dck (deoxycytidine kinase)
- Il10 (interleukin 10)
- Il7 (interleukin 7)
- Msi2 (musashi RNA-binding protein 2)
- Mxd1 (MAX dimerization protein 1)
- Ptpn6 (protein tyrosine phosphatase, non-receptor type 6)
- Rassf2 (Ras association (RalGDS/AF-6) domain family member 2)
